Set: MP_INCREASED_BLINKING_FREQUENCY
Species: Mus musculus
Database: MSigDB 2026.2.Mm, Mammalian Phenotype Ontology
Description: greater number of occurrences of the normal reflex of closing the eyes frequently and rapidly
Exact source: MP:0001994

Members (6):
Awat1, Awat2, Far2, Hdac4, Kcna1, Kcnma1
